Organism: Mus musculus
Source: MSigDB 2026.2.Mm, Mammalian Phenotype Ontology

Members (80):
Ifit2, Pex10, Trpv4, Mtarc2, Wnt3a, Nkx6-1, Atp7a, Col1a1, Uchl1, Tenm4, L1cam, Twsg1, Plp1, Pmp22, Mdga2, Scn8a, Ryr1, Gaa, Lama2, Sptbn4, Cd86, Cdkn2a, Nr1h2, Ppt1, Mbp,
Mtm1, Ltbp3, Fkbp8, Ankfy1, Psen1, Epg5, Lbx1, Hat1, Clcn1, Map1b, Kif1a, Tnf, Noto, Myh4, Il36g, Grid2, Dll3, Pla2g6, Atp2b1, Ugt8a, Coq9, Vps54, Tardbp, Zic2, Litaf,
Vegfa, Suz12, Tacc3, Ighmbp2, Scyl1, Asah1, Chrng, Cacna2d2, Gpr161, Aire, Fa2h, Gbe1, Kcnj10, Gulo, Hexb, Cnp, Galc, Cfh, Mpz, Btd, Ggt1, Mcoln1, Cycs, Cln8, Rora,
Egr2, Atp1b2, Psap, Ndrg1, Dbnl

Set: MP_LIMB_PARALYSIS
severe or complete loss of power of voluntary movement in muscles of the limbs through injury or disease of muscles or of the nerve supply
Exact source: MP:0013147
